Compound: PD230589
Species: Homo sapiens
Database: Probes & Drugs

Targets (5):
- CBFB (core-binding factor subunit beta): biochemical pActivity 5.88
- RORC (RAR related orphan receptor C): biochemical pActivity 4.95
- GLA (galactosidase alpha): biochemical pActivity 4.55
- RUNX1 (RUNX family transcription factor 1): biochemical pActivity 5.88
- ALDH1A1 (aldehyde dehydrogenase 1 family member A1): biochemical pActivity 4.85
